# signaling receptor inhibitor activity

Organism: Sus scrofa
Source: Gene Ontology annotations
Aspect: molecular function
Evidence codes: IEA electronic annotation

Binds to and modulates the activity of a signaling receptor.

Genes annotated directly: enables, IEA (4):
- UCHL1 (ubiquitin C-terminal hydrolase L1)
- C1QTNF5 (C1q and TNF related 5)
- PCSK9 (proprotein convertase subtilisin/kexin type 9)
- CLEC12B (C-type lectin domain family 12 member B)

Further genes annotated to more specific terms (18):
- LYPD2
- ASIP (agouti signaling protein)
- LYPD1 (LY6/PLAUR domain containing 1)
- PTPRB (protein tyrosine phosphatase receptor type B)
- LYNX1 (Ly6/neurotoxin 1)
- DKKL1 (dickkopf like acrosomal protein 1)
- DKK1 (dickkopf WNT signaling pathway inhibitor 1)
- WFIKKN1 (WAP, follistatin/kazal, immunoglobulin, kunitz and netrin domain containing 1)
- IL1RN (interleukin 1 receptor antagonist)
- LY6H (lymphocyte antigen 6 family member H)
- DKK4 (dickkopf WNT signaling pathway inhibitor 4)
- AGRP (agouti related neuropeptide)
- WFIKKN2 (WAP, follistatin/kazal, immunoglobulin, kunitz and netrin domain containing 2)
- DKK3 (dickkopf WNT signaling pathway inhibitor 3)
- LRPAP1 (LDL receptor related protein associated protein 1)
- DKK2 (dickkopf WNT signaling pathway inhibitor 2)
- A0A5G2R6Q7
- LYPD6 (LY6/PLAUR domain containing 6)

Identifier: GO:0030547
Parent terms: is a signaling receptor regulator activity; is a molecular function inhibitor activity
Child terms with annotated genes: transmembrane receptor protein tyrosine kinase inhibitor activity (1); acetylcholine receptor inhibitor activity (6); receptor antagonist activity (11)
